Organism: Homo sapiens
Source: MSigDB 2026.2.Hs, positional gene sets

Members (15):
- ENSG00000274276
- ENSG00000274559
- ENSG00000275464
- ENSG00000275496
- ENSG00000275895
- ENSG00000275993
- ENSG00000276076
- ENSG00000277117
- ENSG00000278903
- ENSG00000280071
- ENSG00000280191
- ENSG00000280433
- hsa-mir-8069-1
- LINC01670 (long independently transcribed non-coding RNA 1670)
- LINC03104 (long independently transcribed non-coding RNA 3104)

Gene list: chr21p12
Ensembl 116 genes in cytogenetic band chr21p12
Exact source: Ensembl 116 human gene annotation on the GRCh38.p14 reference chromosomes only.
